Organism: Homo sapiens
Source: Harmonizome dataset GO Biological Process Annotations 2015
Set type: biological process

Genes (24):
ACACA, ACACB, ACLY, ACSL1, ACSL4, ACSL5, ACSL6, ACSS1, ACSS2, ELOVL1, ELOVL2, ELOVL3, ELOVL4, ELOVL5, ELOVL6, ELOVL7, FASN, GCDH, HSD17B12, MLYCD, PDHA1, PDHB, SLC25A1, TECR

Gene set: thioester biosynthetic process
The chemical reactions and pathways resulting in the formation of a thioester, a compound of general formula RC(=O)SR' in which the linking oxygen in an ester is replaced by a sulfur atom. They are the product of esterification between a carboxylic acid and a thiol. (Gene Ontology, GO_0035384)
Link: http://amigo.geneontology.org/amigo/term/GO:0035384
